Organism: Homo sapiens
Source: MSigDB 2026.2.Hs, GO molecular function

Members (5):
- CYBRD1 (cytochrome b reductase 1)
- CYB561A3 (cytochrome b561 family member A3)
- CYB561 (cytochrome b561)
- CYB561D1 (cytochrome b561 family member D1)
- CYB561D2 (cytochrome b561 family member D2)

Gene set: GOMF_TRANSMEMBRANE_ASCORBATE_FERRIREDUCTASE_ACTIVITY
transmembrane ascorbate ferrireductase activity
Exact source: GO:0140571
